Gene list: Renal glomerular disease
Species: Homo sapiens
Database: Enrichr library DisGeNET
Set type: genes associated with a disease
Resource: https://www.disgenet.org

Genes (126):
ACE, ACSL4, ACTN4, AGT, AKR1B1, ALB, AMMECR1, ANGPTL4, APOE, APOL1, AQP2, BCL2, BGN, CCL2, CD2AP, CDKN1C, CFH, CFHR1, CFHR3, CFHR5, CFL1, CIB1, CIB2, COL4A5, COQ2,
COQ8B, CTLA4, DCN, DCTN6, DDIT3, DDR1, DNASE1L3, EDN1, EDNRB, EPAS1, FAS, FCGR3B, FN1, GABPA, GPC5, HBA1, HBA2, HBB, HBEGF, HELT, HLA-C, HLA-DPB1, HPSE, ID2, IFI27,
IFNA2, IGAN1, IGBP1, IL1B, IL4, INF2, KCNE5, LDLR, LMX1B, LRP2, LYZ, MIR193A, MLYCD, MPV17, MT-TE, MT-TK, MT-TL1, MTOR, MUC1, MUC5AC, MYH2, MYH9, NFE2L2, NFKB1, NLRP3,
NPHS2, NPNT, OCRL, PAFAH1B1, PCNA, PDGFC, PDLIM1, PDLIM2, PECAM1, PLAU, PODXL, PRTN3, PSMD9, PTPN22, PTPRC, PTPRO, REN, SCGB1A1, SF3B1, SLC2A1, SLC2A2, SMAD6, SMAD7, SMARCAL1, SMN1,
SMN2, SPP1, STX2, SYNPO, TAGLN, TBPL1, TET2, TGFB1, TGFB2, THBD, TICAM2, TLR3, TMED7, TMED7-TICAM2, TNC, TNF, TNFRSF11A, TRPC6, TYRP1, VCAN, VEGFA, VHL, VTN, WT1, YWHAE,
ZNRD2
